Organism: Mus musculus
Source: miEAA, miRTarBase mature

microRNAs (3):
- mmu-miR-15a-5p
- mmu-miR-181a-5p
- mmu-miR-541-5p

microRNA set: Kmt2c
